regulation of midbrain dopaminergic neuron differentiation
Homo sapiens, Gene Ontology annotations

Any process that modulates the frequency, rate or extent of midbrain dopaminergic neuron differentiation.

Identifier: GO:1904956
Synonyms: regulation of DA neurogenesis from midbrain floor plate; regulation of mDA neuron differentiation; regulation of midbrain DA neurogenesis; regulation of midbrain dopaminergic neuron production
Parent terms: is a regulation of dopaminergic neuron differentiation
Regulates: regulates midbrain dopaminergic neuron differentiation
Child terms with annotated genes: positive regulation of midbrain dopaminergic neuron differentiation (1)
Aspect: biological process
Evidence codes: IEA electronic annotation

Genes annotated directly (2):
- SFRP1 (secreted frizzled related protein 1): involved in, IEA
- SFRP2 (secreted frizzled related protein 2): involved in, IEA

Further genes annotated to more specific terms (1):
DKK1
